mmu-miR-883a-3p
Mus musculus, RegNetwork

Targets (415):
Ola1, Grm4, Nars1, Abcc4, Cul2, Zfhx4, Ddx4, Slc35f1, Celf4, Vdac2, Kdm5b, Thnsl1, Itga1, Amph, Esrp1, Tvp23b, Dmrt2, Stmn2, B2m, Camk2d, BC030476, Trip12, Eml6, Sertad2, Ddx3y,
Atpaf1, Zfand6, Gapt, Naa50, C77370, Cbx3, Lyset, Gripap1, Mbtps1, Them5, Gtf2h1, Dab1, Dsc1, Pa2g4, Negr1, Ythdf2, C9orf72, Dazap2, Dcun1d4, Qki, Acsm3, Kdm3a, Akap7, Neurl1b, Nup188,
Fbxo32, Mef2c, Rbfox1, Phip, Ahnak, Ppfibp2, Smad4, Traf3ip2, Cyb5r1, Sir2l1, Pde4b, Luc7l, Cenpf, Mapk8ip1, Socs5, Tab2, Arf3, Rbm33, Srsf10, Gjc1, Porcn, Slc6a14, Cfdp1, Psap, Fam20b,
Sh3bgrl2, Zcchc2, Lpp, Nol4, Ppp2r5a, Sox3, Tbl1xr1, Chgb, Celf2, C1ql2, Shisal2b, Fam120c, Tbc1d23, Adgrb3, Cd59b, Cd69, Gna13, Tnrc6c, Rsf1, Pan3, Dpp3, Nme6, Dach2, Taf4, Scyl2,
Rnf11, Zc3h4, E2f6, Nova1, Ghr, Rtn4rl1, Zc3h15, Ywhab, Mpg, Slf2, Peli2, Usp12, Fank1, Rab8b, Kcna2, Etv1, Appbp2, Hormad1, Defb12, Phactr1, Nr1i3, Etv6, Dctn2, Blcap, Morf4l1,
Rhoj, Bptf, Serp1, Abcg4, Exoc6b, Mier3, Pramel3a, Hmga1b, Atp6v1a, Manf, Tmed9, Slc25a12, Fam220a, Il16, Ip6k1, Pip4p1, Kcnj11, Ncoa2, Onecut2, Pknox2, Plau, Sv2a, Eif5, Snap91, Slc1a2,
Rps6kl1, Hopx, Lrrn3, Tdrd7, Tacc1, Anxa3, Crebrf, Trak1, Gtf2e2, Tia1, Eef2kmt, Prkd3, Zbtb34, Tbc1d15, Tet2, 4921509C19Rik, Zfp286, Mia, Phf6, Dmd, Omg, Elapor1, Zfp142, Ppp1r3a, Rtn4,
Klf10, Prss44, Ywhag, Pcgf5, Map3k1, Ssr2, Matr3, Tfcp2l1, Lepr, Dchs1, Mkx, Hmgb1, Srpra, Ube2l3, Erich4, Suz12, Tmsb4x, Scg5, Nhsl1, Tent4a, Pnisr, Fign, Sp4, Poglut1, Col25a1,
Hoxd9, Ell2, Arid4a, Ap5s1, Ppp1r1c, Ntrk2, Basp1, Tead1, Ap4e1, Nptn, Sdk1, Lcorl, Ccndbp1, Snap23, Rybp, Alg10, Prpf4b, Impdh1, Tpx2, Ccnyl1, Fn1, Ccl1, Pax3, Gmfb, Rpa3,
Zfp189, Als2, Mef2a, Dusp28, Pcna, Dnajc28, Phtf2, Chchd4, Luc7l3, Ptpn9, Brwd1, Kras, Pten, Ptgfr, E2f8, Rag1, Lingo3, Nr4a2, Slc22a5, Rassf6, Syngr3, Camta1, Hand2, Prkcb, Tdg,
Kdm2b, Egr1, Naa15, Cpeb1, Ect2, Hipk1, Plk2, Vim, Lgr4, Rnf34, Fgf14, Cpt1c, Arrdc4, Adnp2, Cyth1, Tbca, Zfp512, Plekha5, Foxa1, Cenpq, Nhlh2, Hectd1, Tsg101, Mnat1, Rab5b,
Syncrip, Pdzd8, Ccdc47, Snapc3, Pramel26, U2af1, Rufy3, Tfap4, Plp1, Hsd11b1, Cdc7, Gxylt2, Dhx15, Chmp7, Ctbp2, Atf2, Dock3, Fmnl2, Rasal2, Akap10, Dnajb2, Chtop, Pcbp2, Chchd1, Phf3,
Tial1, Cpsf6, Smarcc2, Cpe, Ccn5, Gng11, Ncbp1, Slc16a13, Ahctf1, Ddx3x, Irs4, Nup58, Cr2, Sp140l2, Scn2b, Tsen34, Ccser2, Cdk13, Setd7, BC018242, Chmp4b, Mpz, Dcn, Fnip2, Mtmr4,
Psma1, Npas3, Plcl2, Zc3h14, Magi2, Rab18, Snrpb, C87436, Mien1, Optc, Dnmt3a, Epc1, Nap1l4, Csnk2a2, Mat2a, Asph, BC027231, Klhl29, Kcnh5, Arid4b, Shisa6, Cstf3, Rbm18, Brap, Pon2,
Dnajb4, Zfp821, Dock4, Ubfd1, Lsm3, Zfp518a, Atp1b1, Hivep3, Ezh2, Selenoi, Pank1, Ube2v2, Ttc21b, Nfia, Mafb, Atl2, Naga, Kpnb1, Bcl2l1, Pfkfb3, Slc44a5, Sh3bgrl, Acnat2, Prr15, Skap2,
Phf20l1, Hnrnpu, Gbf1, Wsb2, Cd59a, Dusp10, Ascc3, Tcap, Il15ra, Sh3glb1, Tshz1, Dnmt1, Tuft1, Snx3, Kcnk3, Hnrnpll, Ptprk, Fas, Nfat5, Lrp8, Tardbp, Ubtf, Atxn1, Hmga1, Cstdc2,
Zfp36l1, Eif2b5, Tll1, Chn1, Actc1, Syn2, Coro1c, Tshz3, Tceal1, Nab2, Hnrnpa3, Krt33b, Sec61a2, Saysd1, Ehbp1
